# NAIL DISORDER, NONSYNDROMIC CONGENITAL, 9

Organism: Homo sapiens
Source: DisGeNET, all sources
Class: Disease or Syndrome

Score 0.1 to 0.3 (70):
- TBC1D24 (TBC1 domain family member 24)
- UBE2A (ubiquitin conjugating enzyme E2 A)
- ABCA1 (ATP binding cassette subfamily A member 1)
- BMP4 (bone morphogenetic protein 4)
- COL7A1 (collagen type VII alpha 1 chain)
- COL17A1 (collagen type XVII alpha 1 chain)
- DSP (desmoplakin)
- EVC (EvC ciliary complex subunit 1)
- EXT2 (exostosin glycosyltransferase 2)
- GPC4 (glypican 4)
- FLNA (filamin A)
- GJA1 (gap junction protein alpha 1)
- GJB2 (gap junction protein beta 2)
- GPC3 (glypican 3)
- GLI1 (GLI family zinc finger 1)
- GLI3 (GLI family zinc finger 3)
- INSR (insulin receptor)
- ITGA6 (integrin subunit alpha 6)
- ITGB4 (integrin subunit beta 4)
- KIF22 (kinesin family member 22)
- KRT5 (keratin 5)
- KRT14 (keratin 14)
- KRT17 (keratin 17)
- KRT81 (keratin 81)
- KRT83 (keratin 83)
- KRT86 (keratin 86)
- LAMA3 (laminin subunit alpha 3)
- LAMB3 (laminin subunit beta 3)
- LAMC2 (laminin subunit gamma 2)
- LMNA (lamin A/C)
- LRP4 (LDL receptor related protein 4)
- MMP1 (matrix metallopeptidase 1)
- NTRK1 (neurotrophic receptor tyrosine kinase 1)
- PEX7 (peroxisomal biogenesis factor 7)
- PHYH (phytanoyl-CoA 2-hydroxylase)
- PLEC (plectin)
- NECTIN1 (nectin cell adhesion molecule 1)
- SRY (sex determining region Y)
- STIM1 (stromal interaction molecule 1)
- TERT (telomerase reverse transcriptase)
- WNT7A (Wnt family member 7A)
- TRRAP (transformation/transcription domain associated protein)
- IKBKG (inhibitor of nuclear factor kappa B kinase regulatory subunit gamma)
- TP63 (tumor protein p63)
- DPM1 (dolichyl-phosphate mannosyltransferase subunit 1, catalytic)
- PLOD3 (procollagen-lysine,2-oxoglutarate 5-dioxygenase 3)
- ALG3 (ALG3 alpha-1,3- mannosyltransferase)
- ZMPSTE24 (zinc metallopeptidase STE24)
- GJB6 (gap junction protein beta 6)
- EDAR (ectodysplasin A receptor)
- SATB2 (SATB homeobox 2)
- POC1A (POC1 centriolar protein A)
- TINF2 (TERF1 interacting nuclear factor 2)
- SOST (sclerostin)
- ATL1 (atlastin GTPase 1)
- MBTPS2 (membrane bound transcription factor peptidase, site 2)
- DYNC2LI1 (dynein cytoplasmic 2 light intermediate chain 1)
- RIPK4 (receptor interacting serine/threonine kinase 4)
- WRAP53 (WD repeat containing antisense to TP53)
- NOP10 (NOP10 ribonucleoprotein)
- NHP2 (NHP2 ribonucleoprotein)
- WDR35 (WD repeat domain 35)
- PORCN (porcupine O-acyltransferase)
- CTC1 (CST telomere replication complex component 1)
- WNT10A (Wnt family member 10A)
- ANTXR1 (ANTXR cell adhesion molecule 1)
- EDARADD (EDAR associated via death domain)
- EVC2 (EvC ciliary complex subunit 2)
- TRPV3 (transient receptor potential cation channel subfamily V member 3)
- KCTD1 (potassium channel tetramerization domain containing 1)

Score below 0.1, mostly text-mined (7):
- FZD6 (frizzled class receptor 6)
- LMX1B (LIM homeobox transcription factor 1 beta)
- ATP6V1B2 (ATPase H+ transporting V1 subunit B2)
- KRT85 (keratin 85)
- MSX1 (msh homeobox 1)
- FZD5 (frizzled class receptor 5)
- FZD1 (frizzled class receptor 1)

UMLS: C3279947
